Compound: Caffeine citrate
Species: Homo sapiens
Database: DSigDB
Evidence: approved drug, PubChem bioassay activity

Targets (4):
- ADORA1 (adenosine A1 receptor)
- ADORA2A (adenosine A2a receptor)
- ADORA2B (adenosine A2b receptor)
- ADORA3 (adenosine A3 receptor)
